Organism: Xenopus tropicalis
Source: Gene Ontology annotations
Aspect: biological process
Evidence codes: IBA biological aspect of ancestor

Genes annotated directly (1):
- dpf2 (double PHD fingers 2): involved in, IBA

GO term: negative regulation of myeloid progenitor cell differentiation
Any process that stops, prevents or reduces the frequency, rate or extent of myeloid progenitor cell differentiation.
Identifier: GO:1905454
Synonyms: down regulation of myeloid progenitor cell differentiation; down-regulation of myeloid progenitor cell differentiation; downregulation of myeloid progenitor cell differentiation
Parent terms: is a negative regulation of hematopoietic progenitor cell differentiation; is a regulation of myeloid progenitor cell differentiation
Regulates: negatively regulates myeloid progenitor cell differentiation
